Negative Regulation of ERBB Signaling Pathway (GO:1901185)
Homo sapiens, Enrichr library GO Biological Process 2026

Set type: genes annotated to a Gene Ontology biological process
Resource: http://www.geneontology.org/

Genes (26):
- ITGA1 (integrin subunit alpha 1)
- TSG101 (tumor susceptibility 101)
- ERRFI1 (ERBB receptor feedback inhibitor 1)
- CBLC (Cbl proto-oncogene C)
- EGFR (epidermal growth factor receptor)
- PTPN18 (protein tyrosine phosphatase non-receptor type 18)
- CBLB (Cbl proto-oncogene B)
- PTPRJ (protein tyrosine phosphatase receptor type J)
- SH3GL2 (SH3 domain containing GRB2 like 2, endophilin A1)
- CBL (Cbl proto-oncogene)
- SPRY4 (sprouty RTK signaling antagonist 4)
- ZFYVE28 (zinc finger FYVE-type containing 28)
- SPRY2 (sprouty RTK signaling antagonist 2)
- PTPN3 (protein tyrosine phosphatase non-receptor type 3)
- MVP (major vault protein)
- NPPA (natriuretic peptide A)
- RNF115 (ring finger protein 115)
- RNF126 (ring finger protein 126)
- SPRY3 (sprouty RTK signaling antagonist 3)
- LGMN (legumain)
- DAB2IP (DAB2 interacting protein)
- ACP4 (acid phosphatase 4)
- PTPN12 (protein tyrosine phosphatase non-receptor type 12)
- DUSP3 (dual specificity phosphatase 3)
- PTPN2 (protein tyrosine phosphatase non-receptor type 2)
- SPRY1 (sprouty RTK signaling antagonist 1)
